GO term: estrogen binding
Species: Mus musculus
Database: Gene Ontology annotations
Description: Binding to an estrogen.
Identifier: GO:0099130
Parent terms: is a hormone binding
Aspect: molecular function
Evidence codes: IEA electronic annotation; ISO sequence orthology; ISS sequence or structural similarity

Genes annotated directly (2):
- Esr1 (estrogen receptor 1 (alpha)): enables, ISO
- Pde3a (phosphodiesterase 3A, cGMP inhibited): enables, ISS; IEA; ISO
